Gene set: PA(16:0/18:2(9Z,12Z))
Species: Homo sapiens
Database: Harmonizome dataset HMDB Metabolites of Enzymes
Link: http://www.hmdb.ca/metabolites/HMDB07860
Set type: metabolite
Association: protein-metabolite associations by manual literature curation
Measurement: association by literature curation

Genes (60):
- ACAP1 (ArfGAP with coiled-coil, ankyrin repeat and PH domains 1)
- ACAP2 (ArfGAP with coiled-coil, ankyrin repeat and PH domains 2)
- AGAP1 (ArfGAP with GTPase domain, ankyrin repeat and PH domain 1)
- AGAP2 (ArfGAP with GTPase domain, ankyrin repeat and PH domain 2)
- AGK (acylglycerol kinase)
- AGPAT1 (1-acylglycerol-3-phosphate O-acyltransferase 1)
- AGPAT2 (1-acylglycerol-3-phosphate O-acyltransferase 2)
- AGPAT3 (1-acylglycerol-3-phosphate O-acyltransferase 3)
- AGPAT4 (1-acylglycerol-3-phosphate O-acyltransferase 4)
- AGPAT5 (1-acylglycerol-3-phosphate O-acyltransferase 5)
- ATP10A (ATPase phospholipid transporting 10A (putative))
- ATP10B (ATPase phospholipid transporting 10B (putative))
- ATP10D (ATPase phospholipid transporting 10D (putative))
- ATP11A (ATPase phospholipid transporting 11A)
- ATP11B (ATPase phospholipid transporting 11B (putative))
- ATP11C (ATPase phospholipid transporting 11C (ATP11C blood group))
- ATP8A1 (ATPase phospholipid transporting 8A1)
- ATP8A2 (ATPase phospholipid transporting 8A2)
- ATP8B1 (ATPase phospholipid transporting 8B1)
- ATP8B2 (ATPase phospholipid transporting 8B2)
- ATP8B3 (ATPase phospholipid transporting 8B3)
- ATP8B4 (ATPase phospholipid transporting 8B4 (putative))
- ATP9A (ATPase phospholipid transporting 9A)
- CDS1 (CDP-diacylglycerol synthase 1)
- CDS2 (CDP-diacylglycerol synthase 2)
- DDHD1 (DDHD domain containing 1)
- DDHD2 (DDHD domain containing 2)
- DGKA (diacylglycerol kinase alpha)
- DGKB (diacylglycerol kinase beta)
- DGKD (diacylglycerol kinase delta)
- DGKE (diacylglycerol kinase epsilon)
- DGKG (diacylglycerol kinase gamma)
- DGKH (diacylglycerol kinase eta)
- DGKI (diacylglycerol kinase iota)
- DGKK (diacylglycerol kinase kappa)
- DGKQ (diacylglycerol kinase theta)
- DGKZ (diacylglycerol kinase zeta)
- GPAT4 (glycerol-3-phosphate acyltransferase 4)
- GPLD1 (glycosylphosphatidylinositol specific phospholipase D1)
- LCLAT1 (lysocardiolipin acyltransferase 1)
- LIPH (lipase H)
- LIPI (lipase I)
- MOGAT2 (monoacylglycerol O-acyltransferase 2)
- NAPEPLD (N-acyl phosphatidylethanolamine phospholipase D)
- OSBPL1A (oxysterol binding protein like 1A)
- OSBPL2 (oxysterol binding protein like 2)
- PDE4D (phosphodiesterase 4D)
- PLCD3 (phospholipase C delta 3)
- PLD2 (phospholipase D2)
- PLPP1 (phospholipid phosphatase 1)
- PLPP2 (phospholipid phosphatase 2)
- PLPP3 (phospholipid phosphatase 3)
- PLPP4 (phospholipid phosphatase 4)
- PLPP5 (phospholipid phosphatase 5)
- PLPP6 (phospholipid phosphatase 6)
- PLPP7 (phospholipid phosphatase 7 (inactive))
- PLPPR4 (phospholipid phosphatase related 4)
- PLPPR5 (phospholipid phosphatase related 5)
- PLTP (phospholipid transfer protein)
- RAB11FIP2 (RAB11 family interacting protein 2)
